Organism: Homo sapiens
Source: Rat Genome Database disease ontology annotations
Evidence codes: EXP inferred from experiment; IAGP association of genotype and phenotype

Genes annotated directly (1):
- MYL2 (myosin light chain 2): EXP from CTD; IAGP from ClinVar; IAGP from OMIM; 24 more

Disease: hypertrophic cardiomyopathy 10
A familial hypertrophic cardiomyopathy that has material basis in mutation in the MYL2 gene.
Identifier: DOID:0110316
Synonyms: Cardiomyopathy, Hypertrophic, Mid-Left Ventricular Chamber Type, 2; CMH10; familial hypertrophic cardiomyopathy 10; FAMILIAL ISOLATED RESTRICTIVE CARDIOMYOPATHY
Parent terms: is a familial hypertrophic cardiomyopathy
